ZNF99 (zinc finger protein 99)
Homo sapiens, ChEA3 tissue library, lung

Content: genes co-expressed with the factor in samples of this tissue

Co-expressed genes (300):
NANOG, ACBD7, TRIM73, LRRC57, ZNF850, ZNF793, CHRNA7, A1BG, ZNF844, GALR1, KIR3DX1, CHST12, ZBTB8B, NIBAN3, DRAXIN, RP11-307A17.2, XKR4, KIF6, RGMA, TCF23, ZNF556, RP11-74M13.4, MGAT4C, ZNF8, CATSPERG,
CA5A, CCDC122, RP11-111M22.2, GYG2P1, ZNF506, STRC, KCNK6, CA6, UNC13C, GEMIN6, DISP2, AC008565.1, ATP6V0A2, ZKSCAN3, SYT5, SEPTIN14, FRRS1L, AGBL4, RILPL2, KCNB1, ZNF788P, PAAF1, MCF2L2, CCDC158, RP11-402K9.1,
XKR5, SLC52A1, XKR9, GRIN2B, ANKLE1, ZNF670-ZNF695, GRAMD4P3, SLC9A4, NXNL2, LDHAL6CP, CTC-281F24.3, CCDC30, CYB5R5, CFAP92, ABRAXAS1, LINC02898, SLC35E3, CACNG8, CYP4F8, RP5-1000K24.2, EYS, SLC2A5, KIAA2012, KCNV1, FAM221A,
KCNG4, ZBTB8A, CRYBB2P1, GSG1, PDE6A, SPATA6L, KLHL33, ZNF519, NOS1, ACSM2A, PKD1L2, RP11-526A4.1, ACSM2B, ZNF674, FBXO24, DCDC1, HINFP, OR4A14P, OPRM1, C4orf36, UTS2B, RPS6KA5, GLIPR1L2, RP11-308D16.2, TBC1D32,
RP11-192H23.4, DUX4L26, PCDHA4, ASPA, METTL21A, GADL1, SERPINA10, LRRTM4, TCAF2, AL023806.1, PLA2G4D, L2HGDH, TECRL, TSSC2, ARSG, RP1L1, FAM47E, C15orf40, RP1-76C18.1, AC008072.1, C2orf81, REDIC1, CCDC90B, OR7E94P, ACOT11,
INO80C, CLN3, ZNF713, CYP1A2, ALG11, ZNF225, EPPIN, RDH16, TTC7B, HTN1, ZNF273, ZNF382, NPFFR1, ZNF426, ZNF527, RP11-10O17.1, GABRG3, MTO1, HYKK, GPALPP1, RP11-153M7.3, ZNF562, CT476828.21, CT476828.5, PRSS27,
CFAP97D1, C5AR2, AL136097.1, MTRFR, HERC2P8, HERC2P5, ORAI2, ANKRD20A3P, DUX4L19, ZDHHC15, C12orf60, RPL3L, DHODH, TPTE2P2, SLCO1A2, HTRA4, EFCAB3, FOXD4L5, ZNF200, DPY19L2P2, C4BPB, ASB3, MYO15A, UNC80, ZC3H11D,
PLEKHD1, IGFL4, POTEC, TRPM3, MROH7, HELB, REXO1L1P, CES3, FAM153B, SHC4, ZNF667, FAM186A, CT476828.20, SLC13A5, RNFT2, WTIP, PATE4, MYLK3, SLC22A25, PPP5D1P, HTN3, HAMP, PRDM7, GNRHR2, DYNAP,
MED9, TMEM182, PGM5P2, LRTM3, CCDC169, ANKRD20A8P, STK33, SLC30A8, ANKRD30BP2, TCTN1, CCDC125, RP11-9J18.1, SVOP, AP002962.1, RGSL1, TMEM212, CTD-2521M24.4, CDH8, CFAP69, RP11-536C10.3, CHP2, TCEANC2, BBS5, ZNF665, VWA5B1,
MAB21L3, LYRM4, TCP10L3, ZNF383, DNAH8, PACRGL, PARP15, CYSLTR1, TMEM192, UGT8, CYB5R4, CCDC38, SLC14A2, PCDHGA6, ZNF471, OR11A1, ATP10B, ZSCAN30, FAM227B, TBC1D29P, CECR7, ZNF766, TRPM1, RP11-47I22.4, HHLA1,
HRG, ZNF585A, ADH4, MYT1L, TYRO3, RP11-203I2.2, CSMD3, SPP2, ZNG1F, C2orf92, PIGL, MRPS17P1, FAM135B, ABHD12B, EPS15P1, AC073333.1, CDC27P1, EFCAB6, EFCAB11, ZNF891, STOML1, GTF2IP13, FAM228B, TSLIG3C, SULT1B1,
SULT1C5P, FGF13, SKINT1L, CEP43, SPINK9, SCN10A, ARL10, NQO2, DNM1P46, ZNF429, ZNF493, USP17L11, WDPCP, NKAP, ALG9, ZNF431, CERS5, COX18, COL28A1, HSD17B2, ADCY2, SLC38A9, ZSCAN22, CCDC27, CREG2
